1700012B15Rik
Mus musculus, miEAA, NPInter mature

microRNAs (17):
- mmu-miR-107-3p
- mmu-miR-338-3p
- mmu-miR-329-3p
- mmu-miR-15a-5p
- mmu-miR-6419
- mmu-miR-377-3p
- mmu-miR-16-5p
- mmu-miR-5129-3p
- mmu-miR-103-3p
- mmu-miR-15b-5p
- mmu-miR-6353
- mmu-miR-1907
- mmu-miR-322-5p
- mmu-miR-497a-5p
- mmu-miR-195a-5p
- mmu-miR-6342
- mmu-miR-362-5p
